# cobalt ion transmembrane transporter activity

Organism: Sus scrofa
Source: Gene Ontology annotations
Aspect: molecular function
Evidence codes: IEA electronic annotation

Enables the transfer of cobalt (Co2+) ions from one side of a membrane to the other.

Genes annotated directly (1):
- MMGT1 (membrane magnesium transporter 1): enables, IEA

Identifier: GO:0015087
Parent terms: is a transition metal ion transmembrane transporter activity
